Transcription factor: IKZF4 (IKAROS family zinc finger 4)
Species: Homo sapiens
Database: ChEA3 tissue library, circulatory
Content: genes co-expressed with the factor in samples of this tissue

Co-expressed genes (300):
SAMD4B, MAP4, RBPMS, UNK, DNAJB5, MNT, BBS5, MAST2, NCOA6, PRKACA, ANXA11, PLCD4, DCP1B, POM121C, BCL3, MRTFA, MT-ND1, BCL9L, RERE, FOXJ2, MPP3, NUTM2D, SETD1B, CDC42EP4, CTA-125H2.3,
CISH, NAA60, TTC31, ANKRD2, SLC41A1, SDHC, MT-ND6, NUTM2A, SEMA4B, NRSN2, NUMBL, SUGP2, MT-ND5, PCDHGA7, SYVN1, DCAF5, IDH3A, TECRL, DVL3, PCDH20, AKAP6, STAG3L1, SCMH1, HSPB7, ADAMTSL5,
TOM1L2, RP11-206L10.2, EPS15L1, TP53INP2, POM121, STXBP1, SPRED2, AC013461.1, PALLD, BAHCC1, SORBS3, RP11-159H10.4, AGAP6, MYCBP, ANKRD13C-DT, MT-ND2, NLGN2, CYB5R3, PHF12, NEXN, DGKD, CMYA5, SYPL2, LPCAT3, CLDN2,
BCL9, CORO6, PRDM2, SPDYE15, ANKRD11, SMG7, MYPN, TMEM8B, RP5-1087E8.2, CAMTA2, TUBG2, GS1-124K5.10, CUX1, R3HDM1, GABBR1, GPHN, SSBP3, LDOC1, RP11-274B21.4, PCDHGA5, CPSF7, ATP2A2, RTL8A, MESTP1, MCOLN1,
STYXL2, CDH19, ACAD10, BTF3L4P4, BCORL1, HSPB8, CACNA1C, RP11-119H12.1, MTF1, MGRN1, PLEKHA7, MIDN, RNF26, PACS1, TCF7L1, VAMP2, GJA3, STRADA, PLBD2, OGG1, COBL, SIDT2, RBPMS2, PRAF2, ZNF592,
MAMLD1, ACTA1, SLC25A35, SMG9, GSE1, CRTC1, AGAP4, AKT2, PCP4L1, MED25, DENND2B, CH17-164J11.1, SNAP29, NPIPB11, POPDC2, A4GALT, RAB11B, JPH2, PPARD, ALAD, ADAMTSL4, KCNIP2, C2CD2L, CUEDC1, SCAMP4,
TSKU, NPRL3, GPATCH8, SDC3, G6PC3, TRERF1, UBALD1, TBC1D25, VSIG10L, CTDNEP1, RPS15AP34, GATA4, EGFL8, MTFR1L, PRRT1, SLC35A4, PIGT, SNX1, CYP26B1, AC027612.6, FUS, NUDT13, RP11-766F14.2, FHOD3, NSUN5P1,
GLIS2, MAPKAPK2, MYO18B, PALM2AKAP2, RAB9B, DCUN1D2, BCL6, EYA4, TFCP2, RPL9P16, RP11-427P5.2, USB1, PCDHGA3, ITGB1BP2, PDK2, UNC45B, ZFP57, RP11-182J1.14, TFE3, TRAPPC1, TEAD1, RIN3, NCKIPSD, CCDC9, VN1R1,
STAG3L4, SLC20A2, ATP6V0A1, ARAF, PCSK7, CRIP3, HRH2, RP11-384K6.6, SOBP, FANCC, SLX4, CTSA, CSRP3, SLCO5A1, NPY6RP, WDR91, VAMP1, PHF21A, PCDHGC3, ENTREP3, CCDC92, MAP2K7, AC141586.5, MYOT, SRRM2,
CLIP3, KRI1, ABTB1, AC007618.3, TMEM127, MT-CYB, ARR3, FHL1, RGS6, ARHGAP1, ATN1, SYNM, ZCCHC24, TTN, CLIC5, POPDC1, DYNLL2, BICRA, ZNF580, SERHL2, TBC1D17, BCL2L2, SIMC1, IGSF9B, ASIC1,
TNS1, NUTM2B, RUBCN, PRPF40B, AC234582.1, GLI1, RP11-274B21.3, SF3B4, KCNQ4, RABL2B, NRBP2, ZBTB7A, IQSEC2, RHOQ, DOT1L, MOSPD3, LENG8, HMBS, NT5DC1, SPEN, TEAD3, HIPK2, ULK1, MAPRE3, PRR13,
TSSK3, CAP2, CTC-281F24.5, KDELR1, EP400P1, DSP, AC005105.2, FAM193B, BET1L, CYP2E1, APOBEC2, TAF4, KRABD3, RP11-183E9.2, VPS26BP1, MOB3A, PIK3R2, SP2, PCDHGB2, SLC38A12, MARK2, DES, RP11-1007J8.1, TEKT4, MLF2
